Adrenergic receptor alpha-1B (ADRA1B)
Therapeutic Target Database, successful target

Gene: ADRA1B
Synonyms: Alpha-1B adrenoreceptor; Alpha-1B adrenoceptor; Alpha-1B adrenergic receptor; Alpha 1B-adrenoreceptor; Alpha 1B-adrenoceptor
Class: GPCR rhodopsin
Function: Its effect is mediated by G(q) and G(11) proteins. Nuclear ADRA1A-ADRA1B heterooligomers regulate phenylephrine (PE)-stimulated ERK signaling in cardiac myocytes. This alpha-adrenergic receptor mediates its action by association with G proteins that activate a phosphatidylinositol-calcium second messenger system.

Drugs by highest clinical status
Approved: Propericiazine (binder); Methoxamine (stimulator); Phendimetrazine (antagonist); Methamphetamine (antagonist)
Phase 2: MEDETOMIDINE (inhibitor)
Discontinued in Phase 3: Sunepitron (inhibitor); TIOSPIRONE (inhibitor)
Discontinued in Phase 2: SOU-001 (modulator); MAZAPERTINE (inhibitor)
Terminated: AGN-193080 (inhibitor); SK&F-104856 (inhibitor); ABANOQUIL (inhibitor); Siramesine (inhibitor); BMY-7378 (inhibitor); NIGULDIPINE (inhibitor); SK&F-104078 (inhibitor); WB-4101 (inhibitor); SNAP-5089 (inhibitor)
Investigative: 6-fluoronorepinehprine (inhibitor); Rec 15/2615 (antagonist); Cyclazosin (antagonist); AH 11110 (antagonist); [125I]BE-2254 (antagonist); [125I]HEAT (agonist); A-123189 (inhibitor); A-119637 (inhibitor); 5-methylurapidil (antagonist); N-(5-Bromo-quinoxalin-6-yl)-guanidine (inhibitor); 4-(4-Isopropyl-morpholin-2-yl)-benzene-1,2-diol (inhibitor); SK&F-86466 (inhibitor); SK&F-106686 (inhibitor); 4-(1-Naphthalen-1-yl-vinyl)-1H-imidazole (inhibitor); RWJ-69736 (inhibitor); 4-(2,3-Dihydro-1H-phenalen-1-yl)-1H-imidazole (inhibitor); Imidazolidin-2-ylidene-o-tolyl-amine (inhibitor); LEVONORDEFRIN (inhibitor); 4-((Z)-1-Naphthalen-1-yl-propenyl)-1H-imidazole (inhibitor); SK&F-105854 (inhibitor); AGN-192172 (inhibitor); Imidazolidin-2-ylidene-quinoxalin-6-yl-amine (inhibitor); RWJ-68157 (inhibitor); 4-((E)-1-Naphthalen-1-yl-propenyl)-1H-imidazole (inhibitor); 4-Morpholin-2-yl-benzene-1,2-diol (inhibitor); 4-(3-Hydroxy-piperidin-3-yl)-benzene-1,2-diol (inhibitor); 4-(1-Naphthalen-1-yl-propyl)-1H-imidazole (inhibitor); SNAP-8719 (inhibitor); CORYNANTHEINE (inhibitor); FLUANISONE (inhibitor); (2-Bromo-phenyl)-(1H-imidazol-2-yl)-amine (inhibitor); UH-301 (inhibitor); (2,6-Dichloro-phenyl)-(1H-imidazol-2-yl)-amine (inhibitor); 2-Pyridin-4-yl-1,2,3,4-tetrahydro-isoquinoline (inhibitor); 4-Benzo[b]thiophen-4-yl-1H-imidazole (inhibitor); 4-(3,4-Dihydro-1H-isoquinolin-2-yl)-quinoline (inhibitor); spiroxatrine (antagonist); [3H]RX821002 (inhibitor); 4-(4-Methyl-indan-1-yl)-1H-imidazole (inhibitor); 4-(1-Naphthalen-1-yl-ethyl)-1H-imidazole (inhibitor); OCTOCLOTHEPIN (inhibitor); ISOCLOZAPINE (inhibitor); (+/-)-nantenine (inhibitor); 4-(4-butylpiperidin-1-yl)-1-o-tolylbutan-1-one (inhibitor)
